Nystagmus congenital motor autosomal recessive
Homo sapiens, Enrichr library Rare Diseases AutoRIF ARCHS4 Predictions

Set type: genes associated with a disease
Resource: https://amp.pharm.mssm.edu/geneshot/

Genes (200):
CTSZ GRINA DTX4 CADM2 TOM1 TMEM63B GSK3A LLGL1 IL1RN ZNF638 TESK1 CUEDC1 LSS SLC1A2 TMOD2 MAP1A ARHGAP35 ADAM22 INTS1 GNB1 CD68 MYO9B GRAMD1A DOCK4 RTN4
PEX5L ZNF787 ARHGAP23 SPAG9 SLC15A3 GDI1 KIF1B TJP2 YWHAG ARL8A LSM14B TTYH3 ARHGAP32 SEPTIN9 TAOK2 SLC2A6 SIRPA ARHGEF10L NECTIN2 SPTAN1 TPRA1 TOR4A SRRM3 CIC DNAJC5
CH507-9B2.1 ANK2 EHD1 ADORA2A TRAF3 B4GALT5 PLEKHO1 NCOR2 RNF19B MSC REXO1 EPOP ZNF316 RALGDS MAP2 PSD3 METRNL CDC34 TICAM1 SERPINB2 ATP13A3 CHMP4B ABTB2 NFE2L1 MARCKSL1
LAMP1 PITPNA AFF4 DOT1L NEO1 AGAP1 SPHK1 AMPD3 RAB35 EPB41L3 MMP9 SCAF1 ICAM1 ANPEP PLAUR ARVCF GRIN2B UPF1 AP3D1 VPS37C CEP170B MLLT1 PRRC2B SEMA6B HABP4
DYNC1LI2 SBF1 ZC3H12A PANK3 CEBPB ABCD1 NLGN2 PLCB3 ZNF710 TP53INP2 TRIP12 LMTK1 MAFG BCL3 MVB12B OGFR ARHGAP31 PHF2 MYH14 DAPK3 CXCL3 LILRB4 NACC1 DYNC1H1 DNAJC6
BCAR1 WDFY3 SREBF2 AKAP11 CCR5 TMEM235 FMNL2 SLC4A2 NFKB2 SLC43A2 SPSB1 CLIP2 PPP1R12C ADGRL3 CDC42BPB AGAP3 ATRN TRAF1 DAGLA NCS1 ZMYND15 SPTBN1 SBNO2 SH3PXD2B KIAA0930
FAM168A ABR DNAJB2 ZMIZ1 IL1B FBXL19 SOD2 PFKFB3 RAB7B PLXNB1 PHRF1 FA2H NINJ1 HIPK2 GPR84 GNA11 CLVS2 MMP19 PLEKHM2 USP12 TRIO LHFPL2 ZMIZ2 EPB41L1 MAPKAPK2
AGRN MGRN1 CENPB CAMSAP2 ACVR1B ARHGEF11 ARHGAP21 MEGF8 TNPO2 TNF PAFAH1B1 VAV2 HTT SLC66A2 SDF4 IER3 PTOV1 GAK ERF ATXN7L3 NIPAL4 TNIP1 PAQR6 AGPAT4 NFKBIE
